Organism: Dictyostelium discoideum
Source: Gene Ontology annotations
Aspect: biological process
Evidence codes: IBA biological aspect of ancestor

Genes annotated directly: involved in, IBA (4):
mcfD mcfS mcfY mcfL

GO term: mitochondrial L-ornithine transmembrane transport
The process in which L-ornithine is transported across a mitochondrial membrane, into or out of the mitochondrion.
Identifier: GO:1990575
Parent terms: is a L-ornithine transmembrane transport; is a mitochondrial transmembrane transport
